Oligomenorrhea
Homo sapiens, Rat Genome Database disease ontology annotations

Abnormally infrequent menstruation.

Identifier: DOID:9000734
Synonyms: Oligomenorrheas
Parent terms: is a Menstruation Disturbances
Evidence codes: EXP inferred from experiment; IAGP association of genotype and phenotype

Genes annotated directly (2):
- CYP17A1 (cytochrome P450 family 17 subfamily A member 1): EXP from CTD PMID:18645707
- RPS6KA3 (ribosomal protein S6 kinase A3): IAGP from ClinVar PMID:25741868
